Organism: Caenorhabditis elegans
Source: Alliance of Genome Resources disease annotations
Evidence codes: IEA electronic annotation

Associated genes (4):
- zmp-5 (Peptidase metallopeptidase domain-containing protein): marker via orthology, IEA based on MMP13 (Hsa)
- akt-1 (Serine/threonine-protein kinase akt-1): marker via orthology, IEA based on AKT1 (Hsa)
- akt-2 (Serine/threonine-protein kinase akt-2): marker via orthology, IEA based on AKT1 (Hsa)
- zmp-6 (Peptidase metallopeptidase domain-containing protein): marker via orthology, IEA based on MMP13 (Hsa)

Further genes annotated to more specific terms (6):
- cdc-25.1 (M-phase inducer phosphatase cdc-25.1)
- cdc-25.2 (M-phase inducer phosphatase;M-phase inducer phosphatase cdc-25.2)
- cdc-25.3 (M-phase inducer phosphatase cdc-25.3)
- cdc-25.4 (M-phase inducer phosphatase)
- ftt-2 (14-3-3 domain-containing protein;14-3-3-like protein 2)
- par-5 (14-3-3 domain-containing protein;14-3-3-like protein 1)

Disease: vulva cancer
A female reproductive organ cancer that is located in the vulva.
Identifier: DOID:1245
Synonyms: cancer of the vulva; cancer of vulva; Ca vulva; malignant neoplasm of vulva; malignant tumor of vulva; malignant vulvar tumor
Parent terms: is a female reproductive organ cancer; is a Vulvar Neoplasms
Child terms with annotated genes: vulva carcinoma (6)
